Compound: 367-93-1
Species: Homo sapiens
Database: DSigDB
Evidence: text mining of abstracts

Genes named with it (11):
- EMCN (endomucin): PMID 20175237, 20175237, 24656305, 24656305, 20799977
- F9 (coagulation factor IX): PMID 23178370, 22327111, 21090119, 24500477, 22033566, 21968307
- GSTK1 (glutathione S-transferase kappa 1): PMID 20855252, 21787436, 24818393, 22913185, 22149277, 23643266
- GYPE (glycophorin E (MNS blood group)): PMID 23627178, 23338982, 24079231, 24079231, 22425978
- HPD (4-hydroxyphenylpyruvate dioxygenase): PMID 20870618, 20074900, 21806886, 20842857, 20731039, 20230691
- KSR1 (kinase suppressor of ras 1): PMID 21567956, 21149972, 20432947, 23109962, 23446293, 23407437
- NDUFA5 (NADH:ubiquinone oxidoreductase subunit A5): PMID 23561120, 24209782, 22260060, 23289308, 22016984
- PHETA1 (PH domain containing endocytic trafficking adaptor 1): PMID 21409451, 21531550, 20353100, 20687340, 20957088
- TMPRSS15 (transmembrane serine protease 15): PMID 22764519, 21731778, 24968837, 24269761, 21718537
- TRAPPC9 (trafficking protein particle complex subunit 9): PMID 21972593, 22590867, 21351544, 24822355, 20666307, 24812837
- TXN (thioredoxin): PMID 23484269, 20666307, 20586059, 23070914, 24269761
